microRNA set: transcription coactivator activity (GO:0003713) (part 2 of 2)
Species: Homo sapiens
Database: miEAA, GO Annotations indirect mature

microRNAs, continued:
hsa-miR-542-3p, hsa-miR-3688-5p, hsa-miR-6759-5p, hsa-miR-4742-3p, hsa-miR-593-3p, hsa-miR-208b-3p, hsa-miR-103b, hsa-miR-2276-3p, hsa-miR-3606-5p, hsa-miR-1305, hsa-miR-934, hsa-miR-4732-5p, hsa-miR-4632-3p, hsa-miR-4716-5p, hsa-miR-1183, hsa-miR-543, hsa-miR-4745-5p, hsa-miR-370-3p, hsa-miR-6798-3p, hsa-miR-483-3p, hsa-miR-6072, hsa-miR-586, hsa-miR-3672, hsa-miR-571, hsa-miR-630,
hsa-miR-4640-3p, hsa-miR-9-5p, hsa-miR-4772-3p, hsa-miR-4632-5p, hsa-miR-1323, hsa-miR-374a-5p, hsa-miR-6827-5p, hsa-miR-6891-3p, hsa-miR-4651, hsa-miR-4650-5p, hsa-miR-5692a, hsa-miR-3131, hsa-miR-4771, hsa-miR-1908-5p, hsa-miR-6514-5p, hsa-miR-4439, hsa-let-7b-3p, hsa-miR-4675, hsa-miR-3936, hsa-miR-143-5p, hsa-miR-3666, hsa-miR-612, hsa-miR-487a-3p, hsa-miR-6765-5p, hsa-miR-3191-5p,
hsa-miR-4284, hsa-miR-6734-5p, hsa-miR-4485-5p, hsa-miR-4665-5p, hsa-miR-6840-3p, hsa-miR-6722-5p, hsa-miR-7108-5p, hsa-miR-5588-5p, hsa-miR-3143, hsa-miR-6818-5p, hsa-miR-1972, hsa-miR-6865-5p, hsa-miR-4797-3p, hsa-miR-328-5p, hsa-miR-548aj-3p, hsa-miR-2054, hsa-miR-6878-3p, hsa-miR-3674, hsa-miR-4694-3p, hsa-miR-5589-3p, hsa-miR-1976, hsa-miR-191-3p, hsa-miR-522-3p, hsa-miR-299-5p, hsa-miR-140-5p,
hsa-miR-126-5p, hsa-miR-4268, hsa-miR-761, hsa-miR-296-3p, hsa-miR-6895-5p, hsa-miR-6835-3p, hsa-miR-323a-3p, hsa-miR-6770-3p, hsa-miR-8064, hsa-miR-516b-3p, hsa-miR-4685-3p, hsa-miR-4309, hsa-miR-3122, hsa-miR-3192-3p, hsa-miR-5194, hsa-miR-6132, hsa-miR-3938, hsa-miR-1253, hsa-miR-3064-3p, hsa-miR-203b-3p, hsa-miR-8485, hsa-miR-4525, hsa-miR-22-3p, hsa-miR-488-3p, hsa-miR-6741-3p,
hsa-miR-762, hsa-miR-613, hsa-miR-125a-3p, hsa-miR-6785-5p, hsa-miR-3065-5p, hsa-miR-23b-5p, hsa-miR-548ad-5p, hsa-miR-561-3p, hsa-miR-6892-3p, hsa-miR-7850-5p, hsa-miR-542-5p, hsa-miR-411-3p, hsa-miR-155-5p, hsa-miR-215-3p, hsa-miR-4776-3p, hsa-miR-4466, hsa-miR-708-3p, hsa-miR-5586-5p, hsa-miR-6743-3p, hsa-miR-6742-3p, hsa-miR-16-1-3p, hsa-miR-4425, hsa-miR-4713-5p, hsa-miR-4476, hsa-miR-505-5p,
hsa-miR-4749-5p, hsa-miR-301b-5p, hsa-miR-29a-3p, hsa-miR-509-3p, hsa-miR-218-5p, hsa-miR-485-5p, hsa-miR-1224-3p, hsa-miR-6880-5p, hsa-miR-3179, hsa-miR-3613-5p, hsa-miR-141-5p, hsa-miR-4657, hsa-miR-513b-3p, hsa-miR-6509-5p, hsa-miR-6888-5p, hsa-miR-4418, hsa-miR-4704-5p, hsa-miR-3942-3p, hsa-miR-6729-3p, hsa-miR-5582-3p, hsa-miR-6888-3p, hsa-miR-4639-3p, hsa-miR-6778-3p, hsa-miR-3665, hsa-miR-3618,
hsa-miR-8062, hsa-miR-3611, hsa-miR-6841-5p, hsa-miR-619-3p, hsa-miR-4781-3p, hsa-miR-656-5p, hsa-miR-4252, hsa-miR-3926, hsa-miR-3155a, hsa-miR-3177-3p, hsa-miR-145-5p, hsa-miR-23a-3p, hsa-miR-4300, hsa-miR-3192-5p, hsa-miR-6819-5p, hsa-miR-4999-3p, hsa-miR-2114-5p, hsa-miR-4303, hsa-miR-1271-3p, hsa-miR-6165, hsa-miR-4659b-5p, hsa-miR-106a-5p, hsa-miR-6758-5p, hsa-miR-7158-3p, hsa-miR-3134,
hsa-miR-6804-5p, hsa-miR-520a-3p, hsa-miR-301b-3p, hsa-miR-6787-5p, hsa-miR-6133, hsa-miR-4493, hsa-miR-5001-5p, hsa-miR-548l, hsa-miR-497-5p, hsa-miR-493-5p, hsa-miR-4517, hsa-miR-4477a, hsa-miR-1910-3p, hsa-miR-4659a-3p, hsa-miR-663a, hsa-miR-151b, hsa-miR-520g-3p, hsa-miR-496, hsa-miR-129-5p, hsa-miR-424-5p, hsa-miR-502-5p, hsa-miR-4680-5p, hsa-miR-6511b-5p, hsa-miR-3908, hsa-miR-5088-3p,
hsa-miR-20b-3p, hsa-miR-641, hsa-miR-6865-3p, hsa-miR-1238-5p, hsa-miR-548i, hsa-miR-4761-3p, hsa-miR-4716-3p, hsa-miR-1205, hsa-miR-8076, hsa-miR-548ae-5p, hsa-miR-4463, hsa-miR-6795-3p, hsa-miR-4529-3p, hsa-miR-6515-5p, hsa-miR-6831-3p, hsa-miR-6783-5p, hsa-miR-6820-5p, hsa-miR-6078, hsa-miR-6754-3p, hsa-miR-889-3p, hsa-miR-1226-5p, hsa-miR-382-5p, hsa-miR-549a-3p, hsa-miR-4430, hsa-miR-3170,
hsa-miR-3689a-3p, hsa-miR-517-5p, hsa-miR-5590-3p, hsa-miR-1256, hsa-miR-4698, hsa-miR-3120-5p, hsa-miR-4700-3p, hsa-miR-1304-5p, hsa-miR-5586-3p, hsa-miR-548b-5p, hsa-miR-329-3p, hsa-miR-2467-3p, hsa-miR-3688-3p, hsa-miR-6124, hsa-miR-520b-3p, hsa-miR-7161-5p, hsa-miR-148a-3p, hsa-miR-6813-5p, hsa-miR-1237-3p, hsa-miR-659-3p, hsa-miR-1289, hsa-miR-513c-5p, hsa-miR-18b-3p, hsa-miR-8054, hsa-miR-4481,
hsa-miR-92a-2-5p, hsa-miR-4763-5p, hsa-miR-6869-5p, hsa-miR-548ah-5p, hsa-miR-3199, hsa-miR-93-3p, hsa-miR-381-3p, hsa-miR-92b-5p, hsa-miR-6817-5p, hsa-miR-5004-5p, hsa-miR-576-3p, hsa-miR-15b-3p, hsa-miR-4515, hsa-miR-711, hsa-miR-4257, hsa-miR-4521, hsa-miR-6731-5p, hsa-miR-125a-5p, hsa-miR-450a-1-3p, hsa-miR-8088, hsa-miR-2114-3p, hsa-miR-6763-5p, hsa-miR-605-3p, hsa-miR-4769-3p, hsa-miR-6873-5p,
hsa-miR-662, hsa-miR-6777-5p, hsa-miR-3660, hsa-miR-6833-5p, hsa-miR-4507, hsa-miR-410-3p, hsa-miR-943, hsa-miR-26a-5p, hsa-miR-6794-3p, hsa-miR-202-3p, hsa-miR-3692-3p, hsa-miR-4770, hsa-miR-139-5p, hsa-miR-4467, hsa-miR-7151-3p, hsa-miR-655-3p, hsa-miR-6816-5p, hsa-miR-1321, hsa-miR-4654, hsa-miR-6848-5p, hsa-miR-340-3p, hsa-miR-6781-5p, hsa-miR-5681b, hsa-miR-6720-3p, hsa-miR-1303,
hsa-miR-548a-5p, hsa-miR-362-3p, hsa-miR-6871-5p, hsa-miR-4701-3p, hsa-miR-646, hsa-miR-3614-3p, hsa-miR-6500-5p, hsa-miR-6085, hsa-miR-3909, hsa-miR-3187-3p, hsa-miR-2278, hsa-miR-548ac, hsa-miR-454-5p, hsa-miR-335-5p, hsa-miR-3160-3p, hsa-miR-190a-5p, hsa-let-7a-5p, hsa-miR-6856-5p, hsa-miR-4451, hsa-miR-539-5p, hsa-miR-889-5p, hsa-miR-378a-5p, hsa-miR-4679, hsa-miR-423-5p, hsa-miR-3130-3p,
hsa-miR-7160-5p, hsa-miR-6808-5p, hsa-miR-642a-5p, hsa-miR-3714, hsa-miR-1278, hsa-miR-10a-5p, hsa-miR-499b-3p, hsa-miR-99b-5p, hsa-miR-519b-3p, hsa-miR-27a-5p, hsa-miR-3116, hsa-miR-4676-3p, hsa-miR-8069, hsa-miR-6740-5p, hsa-miR-3689e, hsa-let-7f-5p, hsa-miR-532-3p, hsa-miR-1255a, hsa-miR-217-5p, hsa-miR-4743-5p, hsa-miR-1252-5p, hsa-miR-513c-3p, hsa-miR-379-5p, hsa-miR-4727-3p, hsa-miR-759,
hsa-miR-4738-3p, hsa-miR-4510, hsa-miR-6828-3p, hsa-miR-3174, hsa-miR-521, hsa-miR-6877-3p, hsa-miR-6811-3p, hsa-miR-346, hsa-miR-4518, hsa-miR-4701-5p, hsa-miR-466, hsa-miR-33a-3p, hsa-miR-6739-3p, hsa-miR-6838-3p, hsa-miR-3156-3p, hsa-miR-432-3p, hsa-miR-486-3p, hsa-miR-7112-5p, hsa-miR-4755-3p, hsa-miR-4498, hsa-miR-4504, hsa-miR-5192, hsa-miR-670-3p, hsa-miR-3153, hsa-miR-6876-5p,
hsa-miR-6868-3p, hsa-miR-6729-5p, hsa-miR-8067, hsa-miR-495-5p, hsa-miR-6782-5p, hsa-miR-1193, hsa-miR-5585-5p, hsa-miR-105-5p, hsa-miR-4766-3p, hsa-miR-6748-5p, hsa-miR-190a-3p, hsa-miR-627-3p, hsa-miR-1271-5p, hsa-miR-541-3p, hsa-miR-452-3p, hsa-miR-513b-5p, hsa-miR-624-3p, hsa-miR-380-3p, hsa-miR-652-3p, hsa-miR-3975, hsa-miR-6506-5p, hsa-miR-8087, hsa-miR-8085, hsa-miR-100-3p, hsa-miR-7855-5p,
hsa-miR-6838-5p, hsa-miR-7-2-3p, hsa-miR-6742-5p, hsa-miR-1307-3p, hsa-miR-1270, hsa-miR-6883-5p, hsa-miR-3648, hsa-miR-7853-5p, hsa-miR-510-3p, hsa-miR-192-3p, hsa-miR-642b-5p, hsa-miR-6887-5p, hsa-miR-4666a-5p, hsa-miR-1227-3p, hsa-miR-1199-5p, hsa-miR-5693, hsa-miR-30a-3p, hsa-miR-3157-5p, hsa-miR-874-5p, hsa-miR-4447, hsa-miR-6806-3p, hsa-miR-7978, hsa-miR-3605-5p, hsa-miR-6513-3p, hsa-miR-3978,
hsa-miR-548aq-5p, hsa-miR-182-3p, hsa-miR-192-5p, hsa-miR-1233-3p, hsa-miR-4301, hsa-miR-20a-3p, hsa-miR-3934-3p, hsa-miR-500a-5p, hsa-miR-135a-5p, hsa-miR-431-5p, hsa-miR-6821-3p, hsa-miR-133a-3p, hsa-miR-6835-5p, hsa-miR-559, hsa-miR-338-5p, hsa-miR-3529-3p, hsa-miR-7159-5p, hsa-miR-1285-3p, hsa-miR-3658, hsa-miR-526a-5p, hsa-miR-548as-5p, hsa-miR-3657, hsa-miR-4720-5p, hsa-miR-122-3p, hsa-miR-1281,
hsa-miR-4747-5p, hsa-miR-6737-5p, hsa-miR-196a-3p, hsa-miR-6813-3p, hsa-miR-181d-3p, hsa-miR-96-3p, hsa-miR-5688, hsa-miR-4640-5p, hsa-miR-4778-5p, hsa-miR-302a-5p, hsa-miR-6764-5p, hsa-miR-6721-5p, hsa-miR-6715b-3p, hsa-miR-6852-5p, hsa-miR-3907, hsa-miR-548as-3p, hsa-miR-4265, hsa-miR-374c-5p, hsa-miR-605-5p, hsa-miR-3148, hsa-miR-372-3p, hsa-miR-6802-5p, hsa-miR-335-3p, hsa-miR-4719, hsa-miR-6829-5p,
hsa-miR-4441, hsa-miR-548ap-5p, hsa-miR-653-3p, hsa-miR-3609, hsa-miR-618, hsa-miR-892c-3p, hsa-miR-4484, hsa-miR-382-3p, hsa-miR-3667-3p, hsa-miR-383-5p, hsa-miR-6761-5p, hsa-miR-2110, hsa-miR-21-3p, hsa-miR-503-3p, hsa-miR-873-5p, hsa-miR-4324, hsa-miR-3189-3p, hsa-miR-1268a, hsa-miR-4776-5p, hsa-miR-924, hsa-miR-4769-5p, hsa-miR-548am-3p, hsa-miR-3135b, hsa-miR-17-3p, hsa-miR-7107-5p,
hsa-let-7f-2-3p, hsa-miR-3661, hsa-miR-545-3p, hsa-miR-1257, hsa-miR-939-5p, hsa-miR-6780a-3p, hsa-miR-561-5p, hsa-miR-4699-3p, hsa-miR-548c-3p, hsa-miR-196b-5p, hsa-miR-6839-3p, hsa-miR-412-3p, hsa-miR-6750-5p, hsa-miR-1266-3p, hsa-miR-1468-3p, hsa-miR-875-3p, hsa-miR-361-5p, hsa-miR-4684-5p, hsa-miR-548av-3p, hsa-miR-1261, hsa-miR-4653-3p, hsa-miR-5701, hsa-miR-548ar-3p, hsa-miR-3124-3p, hsa-miR-326,
hsa-miR-302b-5p, hsa-miR-548p, hsa-miR-25-5p, hsa-miR-183-5p, hsa-miR-1343-5p, hsa-miR-150-5p, hsa-miR-154-5p, hsa-miR-6772-3p, hsa-miR-4711-3p, hsa-miR-128-1-5p, hsa-miR-4455, hsa-miR-133b, hsa-miR-338-3p, hsa-miR-376b-3p, hsa-miR-4745-3p, hsa-miR-31-5p, hsa-miR-151a-5p, hsa-miR-5580-3p, hsa-miR-767-3p, hsa-miR-183-3p, hsa-miR-219b-3p, hsa-miR-7155-5p, hsa-miR-6516-5p, hsa-miR-6778-5p, hsa-miR-6849-3p,
hsa-miR-642b-3p, hsa-miR-4756-3p, hsa-miR-939-3p, hsa-miR-3175, hsa-let-7a-2-3p, hsa-miR-4516, hsa-miR-3916, hsa-miR-337-3p, hsa-miR-3927-3p, hsa-miR-4786-3p, hsa-miR-519e-5p, hsa-miR-548t-5p, hsa-miR-4727-5p, hsa-miR-4539, hsa-miR-7156-3p, hsa-miR-4253, hsa-miR-301a-3p, hsa-miR-99a-5p, hsa-miR-6744-3p, hsa-miR-8060, hsa-miR-1537-5p, hsa-miR-193a-3p, hsa-miR-297, hsa-miR-5691, hsa-miR-1298-5p,
hsa-miR-2052, hsa-miR-107, hsa-miR-4796-3p, hsa-miR-1251-5p, hsa-miR-4639-5p, hsa-miR-3200-5p, hsa-miR-3942-5p, hsa-miR-6805-5p, hsa-miR-4480, hsa-miR-6859-5p, hsa-miR-4773, hsa-miR-4736, hsa-miR-211-3p, hsa-miR-493-3p, hsa-miR-4311, hsa-miR-5093, hsa-miR-4762-5p, hsa-miR-182-5p, hsa-let-7f-1-3p, hsa-miR-3663-3p, hsa-miR-146a-5p, hsa-miR-6837-3p, hsa-miR-3667-5p, hsa-miR-34c-5p, hsa-miR-548f-5p,
hsa-miR-766-5p, hsa-miR-1245a, hsa-miR-3130-5p, hsa-miR-4667-3p, hsa-miR-508-5p, hsa-miR-891a-3p, hsa-miR-4709-3p, hsa-miR-1265, hsa-miR-6509-3p, hsa-miR-7973, hsa-miR-6736-5p, hsa-miR-642a-3p, hsa-miR-4689, hsa-miR-1287-5p, hsa-miR-1206, hsa-miR-1229-3p, hsa-miR-1301-3p, hsa-miR-376a-3p, hsa-miR-3180, hsa-miR-5685, hsa-miR-557, hsa-miR-6805-3p, hsa-miR-5583-3p, hsa-miR-193b-3p, hsa-miR-4323,
hsa-miR-520d-5p, hsa-miR-1260a, hsa-miR-3671, hsa-miR-568, hsa-let-7c-3p, hsa-miR-25-3p, hsa-miR-655-5p, hsa-miR-449b-3p, hsa-miR-200b-3p, hsa-miR-6803-5p, hsa-miR-1185-1-3p, hsa-miR-31-3p, hsa-miR-138-2-3p, hsa-miR-4663, hsa-miR-425-3p, hsa-miR-6735-3p, hsa-miR-29c-5p, hsa-miR-124-3p, hsa-miR-302b-3p, hsa-miR-6890-5p, hsa-miR-6776-5p, hsa-miR-455-3p, hsa-miR-4530, hsa-miR-27a-3p, hsa-miR-1538,
hsa-miR-6771-5p, hsa-miR-8065, hsa-miR-342-5p, hsa-miR-5010-3p, hsa-miR-3915, hsa-miR-4428, hsa-miR-552-5p, hsa-miR-4653-5p, hsa-miR-520d-3p, hsa-miR-5694, hsa-miR-6770-5p, hsa-miR-8055, hsa-miR-302c-3p, hsa-miR-6856-3p, hsa-miR-1238-3p, hsa-miR-548e-5p, hsa-miR-7703, hsa-miR-885-3p, hsa-miR-6730-5p, hsa-miR-3973, hsa-miR-4274, hsa-miR-580-3p, hsa-miR-548az-5p, hsa-miR-582-5p, hsa-miR-3680-5p,
hsa-miR-4695-3p, hsa-miR-320e, hsa-miR-4508, hsa-miR-6791-3p, hsa-miR-1268b, hsa-miR-802, hsa-miR-548az-3p, hsa-miR-219a-2-3p, hsa-let-7i-5p, hsa-miR-574-3p, hsa-miR-6890-3p, hsa-miR-193a-5p, hsa-miR-562, hsa-miR-2682-5p, hsa-miR-1248, hsa-miR-4718, hsa-miR-3689b-3p, hsa-miR-4524a-5p, hsa-miR-125b-5p, hsa-miR-302c-5p, hsa-miR-122-5p, hsa-miR-611, hsa-miR-135b-5p, hsa-miR-106b-3p, hsa-miR-7106-3p,
hsa-miR-8082, hsa-miR-767-5p, hsa-miR-3147, hsa-miR-296-5p, hsa-miR-4306, hsa-miR-4756-5p, hsa-miR-4721, hsa-miR-491-5p, hsa-miR-513a-3p, hsa-miR-377-3p, hsa-miR-2115-3p, hsa-miR-181b-5p, hsa-miR-887-5p, hsa-miR-6830-5p, hsa-miR-550b-2-5p, hsa-miR-3910, hsa-miR-18a-5p, hsa-miR-4531, hsa-miR-3162-3p, hsa-miR-449c-3p, hsa-miR-6748-3p, hsa-miR-548an, hsa-miR-5582-5p, hsa-miR-4781-5p, hsa-miR-325,
hsa-miR-186-3p, hsa-miR-6870-3p, hsa-miR-6130, hsa-miR-3142, hsa-miR-6832-3p, hsa-miR-4436b-5p, hsa-miR-6762-3p, hsa-miR-3129-3p, hsa-miR-579-3p, hsa-miR-122b-5p, hsa-miR-3913-5p, hsa-miR-148b-3p, hsa-miR-4705, hsa-miR-4798-5p, hsa-miR-383-3p, hsa-miR-6817-3p, hsa-miR-5047, hsa-miR-6128, hsa-miR-1306-5p, hsa-miR-4534, hsa-miR-4465, hsa-miR-448, hsa-miR-548t-3p, hsa-miR-103a-2-5p, hsa-miR-4452,
hsa-miR-22-5p, hsa-miR-8073, hsa-miR-4460, hsa-miR-128-2-5p, hsa-miR-6831-5p, hsa-miR-6853-5p, hsa-miR-18a-3p, hsa-miR-885-5p, hsa-miR-6844, hsa-miR-1266-5p, hsa-miR-2277-3p, hsa-miR-4723-5p, hsa-miR-100-5p, hsa-miR-599, hsa-miR-4668-3p, hsa-miR-4647, hsa-miR-4422, hsa-miR-548aq-3p, hsa-miR-6508-5p, hsa-miR-519a-3p, hsa-miR-4768-5p, hsa-miR-6738-3p, hsa-miR-200b-5p, hsa-miR-548f-3p, hsa-miR-3685,
hsa-miR-7111-3p, hsa-miR-6736-3p, hsa-miR-4533, hsa-miR-4664-5p, hsa-miR-548ab, hsa-miR-134-3p, hsa-miR-1227-5p, hsa-miR-153-3p, hsa-miR-4509, hsa-miR-4677-5p, hsa-miR-516a-3p, hsa-miR-5584-5p, hsa-miR-5003-3p, hsa-miR-6760-3p, hsa-miR-4255, hsa-miR-144-3p, hsa-miR-7106-5p, hsa-miR-6766-5p, hsa-miR-4499, hsa-miR-4645-3p, hsa-miR-4708-5p, hsa-miR-525-3p, hsa-miR-4758-5p, hsa-miR-3161, hsa-miR-125b-2-3p,
hsa-miR-365b-3p, hsa-miR-6762-5p, hsa-miR-3686, hsa-miR-6764-3p, hsa-miR-5186, hsa-miR-3154, hsa-miR-429, hsa-miR-6857-5p, hsa-miR-8078, hsa-miR-519c-5p, hsa-miR-506-3p, hsa-miR-1296-5p, hsa-miR-3944-5p, hsa-miR-3918, hsa-miR-6515-3p, hsa-miR-329-5p, hsa-miR-4261, hsa-miR-5697, hsa-miR-495-3p, hsa-miR-3922-3p, hsa-miR-6507-3p, hsa-miR-4328, hsa-miR-524-5p, hsa-miR-3152-3p, hsa-miR-4438,
hsa-miR-4433b-3p, hsa-miR-492, hsa-miR-4802-3p, hsa-miR-6810-5p, hsa-miR-29a-5p, hsa-miR-8070, hsa-miR-873-3p, hsa-miR-4739, hsa-miR-3680-3p, hsa-miR-490-5p, hsa-miR-6872-3p, hsa-miR-139-3p, hsa-miR-203a-3p, hsa-miR-6743-5p, hsa-miR-2276-5p, hsa-miR-623, hsa-miR-6090, hsa-miR-514a-5p, hsa-miR-4765, hsa-miR-548s, hsa-miR-3120-3p, hsa-miR-6797-3p, hsa-miR-6796-3p, hsa-miR-6073, hsa-miR-6074,
hsa-miR-5690, hsa-miR-452-5p, hsa-miR-548b-3p, hsa-miR-26b-5p, hsa-miR-600, hsa-miR-411-5p, hsa-miR-1470, hsa-miR-6081, hsa-miR-548ao-5p, hsa-miR-4766-5p, hsa-miR-5006-3p, hsa-miR-7113-5p, hsa-miR-378g, hsa-miR-1292-3p, hsa-miR-6847-3p, hsa-miR-6776-3p, hsa-miR-498-5p, hsa-miR-4691-5p, hsa-miR-671-5p, hsa-miR-544a, hsa-miR-6807-3p, hsa-miR-150-3p, hsa-miR-6126, hsa-miR-451b, hsa-miR-4656,
hsa-miR-2115-5p, hsa-miR-19b-3p, hsa-miR-647, hsa-miR-5703, hsa-miR-3689c, hsa-miR-8079, hsa-miR-6801-3p, hsa-miR-3976, hsa-miR-4443, hsa-miR-30d-5p, hsa-miR-5702, hsa-miR-6728-3p, hsa-miR-1343-3p, hsa-miR-922, hsa-miR-4433a-3p, hsa-miR-4251, hsa-miR-6885-3p, hsa-miR-423-3p, hsa-miR-4287, hsa-miR-6781-3p, hsa-miR-206, hsa-miR-615-3p, hsa-miR-4520-2-3p, hsa-miR-3140-5p, hsa-miR-548e-3p,
hsa-miR-1914-3p, hsa-miR-1246, hsa-miR-1197, hsa-miR-499a-3p, hsa-miR-3132, hsa-miR-4487, hsa-miR-6887-3p, hsa-miR-129-2-3p, hsa-miR-3622a-3p, hsa-miR-7847-3p, hsa-miR-6810-3p, hsa-miR-3921, hsa-miR-301a-5p, hsa-miR-4759, hsa-miR-1251-3p, hsa-miR-6740-3p, hsa-miR-6885-5p, hsa-miR-3920, hsa-miR-4434, hsa-miR-548am-5p, hsa-miR-342-3p, hsa-miR-10a-3p, hsa-miR-656-3p, hsa-miR-7-5p, hsa-miR-4482-5p,
hsa-miR-3689d, hsa-miR-199a-5p, hsa-miR-4666a-3p, hsa-miR-497-3p, hsa-miR-3689b-5p, hsa-miR-2053, hsa-miR-548x-5p, hsa-miR-8084, hsa-miR-6824-3p, hsa-miR-129-1-3p, hsa-miR-494-3p, hsa-miR-4744, hsa-miR-3195, hsa-miR-4746-3p, hsa-miR-1324, hsa-miR-3605-3p, hsa-miR-5583-5p, hsa-miR-765, hsa-miR-9500, hsa-miR-1185-5p, hsa-miR-19b-2-5p, hsa-miR-6760-5p, hsa-miR-4472, hsa-miR-500b-3p, hsa-miR-6864-3p,
hsa-miR-4524b-5p, hsa-miR-505-3p, hsa-miR-320a-3p
